prolymphocytic
Homo sapiens, Harmonizome dataset GeneRIF Biological Term Annotations

Set type: biological term
Association: gene-biological term associations from literature-supported statements describing functions of genes
Measurement: association by literature curation

Genes (13):
CDKN1B PAX5 TCL1A SMARCB1 JAK3 JAK1 VEGFA TP53 ATM CHEK2 MYC MS4A1 RHOH
